Organism: Homo sapiens
Source: Probes & Drugs

Targets (40):
- ACE2 (angiotensin converting enzyme 2): modulator; biochemical pActivity 5.95
- ACKR1 (atypical chemokine receptor 1 (Duffy blood group)): modulator
- ADRA2A (adrenoceptor alpha 2A): biochemical pActivity 5.36
- ADRA2B (adrenoceptor alpha 2B): biochemical pActivity 4.5
- ADRA2C (adrenoceptor alpha 2C): biochemical pActivity 5.0
- APP (amyloid beta precursor protein): cellular pActivity 5.03
- BACE1 (beta-secretase 1): cellular pActivity 5.03
- CDPK1: biochemical pActivity 7.17
- CHRM1 (cholinergic receptor muscarinic 1): biochemical pActivity 5.04
- CHRM2 (cholinergic receptor muscarinic 2): biochemical pActivity 5.33
- CHRM3 (cholinergic receptor muscarinic 3): biochemical pActivity 5.48
- CHRM4 (cholinergic receptor muscarinic 4): biochemical pActivity 5.24
- CHRM5 (cholinergic receptor muscarinic 5): biochemical pActivity 4.66
- CXCR4 (C-X-C motif chemokine receptor 4): cellular pActivity 5.19
- DHFR (dihydrofolate reductase): biochemical pActivity 7.52
- GST: inhibitor
- GSTA2 (glutathione S-transferase alpha 2): inhibitor
- GSTM1 (glutathione S-transferase mu 1): inhibitor
- HMGB1 (high mobility group box 1): inhibitor
- HSD17B10 (hydroxysteroid 17-beta dehydrogenase 10): biochemical pActivity 4.4
- KCNH2 (potassium voltage-gated channel subfamily H member 2): biochemical pActivity 5.6; cellular pActivity 5.5
- KDM4E (lysine demethylase 4E): biochemical pActivity 4.4
- LIGA: biochemical pActivity 4.34
- MAPT (microtubule associated protein tau): biochemical pActivity 5.1
- MRGPRX1 (MAS related GPR family member X1): agonist
- MTOR (mechanistic target of rapamycin kinase): biochemical pActivity 6.57
- NFO: biochemical pActivity 4.95
- NLRP3 (NLR family pyrin domain containing 3): cellular pActivity 4.06
- NQO2 (N-ribosyldihydronicotinamide:quinone dehydrogenase 2): biochemical pActivity 5.82
- NR4A2 (nuclear receptor subfamily 4 group A member 2): biochemical pActivity 4.3; cellular pActivity 4.33
- NSD1 (nuclear receptor binding SET domain protein 1): biochemical pActivity 5.33
- PDE3A (phosphodiesterase 3A): biochemical pActivity 4.75
- PRNP (prion protein (Kanno blood group)): cellular pActivity 5.4
- REP: biochemical pActivity 5.29
- S: biochemical pActivity 5.16
- SIGMAR1 (sigma receptor chaperone 1): biochemical pActivity 7.1
- TAS2R3 (taste 2 receptor member 3): agonist
- TLR9 (toll like receptor 9): inhibitor
- TMEM97 (transmembrane protein 97): biochemical pActivity 6.3
- TNF (tumor necrosis factor): inhibitor

Compound: CHLOROQUINE
